Phenotype: chromosome/plasmid maintenance: decreased (part 6 of 7)
Species: Saccharomyces cerevisiae S288C
Database: Saccharomyces Genome Database phenotype annotations
Description: The stable maintenance of chromosomes or plasmids.
Child terms with annotated genes: chromosome/plasmid maintenance: decreased (doxycycline) (110); chromosome/plasmid maintenance: decreased (methyl methanesulfonate) (28); chromosome/plasmid maintenance: decreased (nocodazole) (3); chromosome/plasmid maintenance: decreased (benomyl) (3); chromosome/plasmid maintenance: decreased (radicicol) (1)

Genes whose perturbation gives this phenotype, continued:
- TIM22: null, heterozygous diploid, systematic mutation set, diploid bimater (BiM) assay, haploinsufficiency results in chromosome instability (CIN); scored >= 2 standard deviations above th PMID:23825022
- GIP3: overexpression, systematic mutation set, chromosome transmission fidelity (CTF) assay, dosage chromosome instability (dCIN) involving chromosome loss PMID:27551064
- KCH1: null, heterozygous diploid, systematic mutation set, diploid bimater (BiM) assay, haploinsufficiency results in chromosome instability (CIN); scored >= 2 standard deviations above th PMID:23825022; null, heterozygous diploid, systematic mutation set, >1.5 fold increase in mini-chromosome loss relative to wt, using a single-cell quantitative chromoso PMID:25823586
- HHF1: null, classical genetics, 30-fold increase in chromosome instability (CIN) relative to wt using a single-cell quantitative chr PMID:36350688
- NDD1: null, heterozygous diploid, >2-fold increase in the rate of chromosome loss, indicative of chromosome instability (CIN) PMID:18245329
- PGA3: overexpression, systematic mutation set, a-like faker (ALF) assay, dosage chromosome instability (dCIN) involving chromosome loss, rearrangement and/or gene conversion PMID:27551064
- CYB5 (Cyb5p): null, heterozygous diploid, systematic mutation set, diploid bimater (BiM) assay, haploinsufficiency results in chromosome instability (CIN); scored >= 2 standard deviations above th PMID:23825022
- CLN2: overexpression, systematic mutation set, chromosome transmission fidelity (CTF) assay, dosage chromosome instability (dCIN) involving chromosome loss PMID:27551064
- CBP6: null, heterozygous diploid, systematic mutation set, diploid bimater (BiM) assay, haploinsufficiency results in chromosome instability (CIN); scored >= 2 standard deviations above th PMID:23825022; null, heterozygous diploid, systematic mutation set, >1.5 fold increase in mini-chromosome loss relative to wt, using a single-cell quantitative chromoso PMID:25823586
- RPC31: null, heterozygous diploid, systematic mutation set, diploid bimater (BiM) assay, haploinsufficiency results in chromosome instability (CIN); scored >= 2 standard deviations above th PMID:23825022
- NKP2: null, classical genetics PMID:24385296
- CLP1 (cleavage polyadenylation factor subunit CLP1): null, heterozygous diploid, systematic mutation set, diploid bimater (BiM) assay, haploinsufficiency results in chromosome instability (CIN); scored >= 2 standard deviations above th PMID:23825022
- GIP4 (protein phosphatase regulator GIP4): overexpression, systematic mutation set, a-like faker (ALF) assay, dosage chromosome instability (dCIN) involving chromosome loss, rearrangement and/or gene conversion PMID:27551064; overexpression, systematic mutation set, chromosome transmission fidelity (CTF) assay, dosage chromosome instability (dCIN) involving chromosome loss PMID:27551064
- YCK2: overexpression, systematic mutation set, chromosome transmission fidelity (CTF) assay, dosage chromosome instability (dCIN) involving chromosome loss PMID:27551064
- TOM1: null, heterozygous diploid, >2-fold increase in the rate of chromosome loss, indicative of chromosome instability (CIN) PMID:18245329
- DST1 (transcription elongation factor DST1): null, heterozygous diploid, >2-fold increase in the rate of chromosome loss, indicative of chromosome instability (CIN) PMID:18245329
- TIF5: null, heterozygous diploid, systematic mutation set, diploid bimater (BiM) assay, haploinsufficiency results in chromosome instability (CIN); scored >= 2 standard deviations above th PMID:23825022
- LYS12: null, heterozygous diploid, systematic mutation set, >1.5 fold increase in mini-chromosome loss relative to wt, using a single-cell quantitative chromoso PMID:25823586
- SPT4: null, heterozygous diploid, systematic mutation set, diploid bimater (BiM) assay, haploinsufficiency results in chromosome instability (CIN); scored >= 2 standard deviations above th PMID:23825022; null, classical genetics, increase in chromosome instability (CIN) relative to wt using a single-cell quantitative chromosome  PMID:36350688
- SPC29: overexpression, systematic mutation set, a-like faker (ALF) assay, dosage chromosome instability (dCIN) involving chromosome loss, rearrangement and/or gene conversion PMID:27551064; overexpression, systematic mutation set, chromosome transmission fidelity (CTF) assay, dosage chromosome instability (dCIN) involving chromosome loss PMID:27551064
- ELP2: overexpression, systematic mutation set, chromosome transmission fidelity (CTF) assay, dosage chromosome instability (dCIN) involving chromosome loss PMID:27551064
- YHM2: null, heterozygous diploid, systematic mutation set, >1.5 fold increase in mini-chromosome loss relative to wt, using a single-cell quantitative chromoso PMID:25823586
- WWM1: overexpression, systematic mutation set, a-like faker (ALF) assay, dosage chromosome instability (dCIN) involving chromosome loss, rearrangement and/or gene conversion PMID:27551064
- URA6 (bifunctional uridylate/adenylate kinase): null, heterozygous diploid, systematic mutation set, diploid bimater (BiM) assay, haploinsufficiency results in chromosome instability (CIN); scored >= 2 standard deviations above th PMID:23825022
- DUT1: reduction of function, classical genetics, minor 2-fold increase in GCRs using a post-duplication GCR assay to measure homologous recombination PMID:31647103
- ECM16: null, heterozygous diploid, >2-fold increase in the rate of chromosome loss, indicative of chromosome instability (CIN) PMID:18245329
- UBP13 (ubiquitin-specific protease UBP13): null, heterozygous diploid, systematic mutation set, diploid bimater (BiM) assay, haploinsufficiency results in chromosome instability (CIN); scored >= 2 standard deviations above th PMID:23825022
- SPE4 (spermine synthase): null, heterozygous diploid, >2-fold increase in the rate of chromosome loss, indicative of chromosome instability (CIN) PMID:18245329
- SGA1: null, heterozygous diploid, systematic mutation set, diploid bimater (BiM) assay, haploinsufficiency results in chromosome instability (CIN); scored >= 2 standard deviations above th PMID:23825022; null, heterozygous diploid, systematic mutation set, >1.5 fold increase in mini-chromosome loss relative to wt, using a single-cell quantitative chromoso PMID:25823586
- DNL4: null, classical genetics, small, 5-fold increase in the rate of gross chromosomal rearrangement (GCR), indicative of genome in PMID:11429610
- IRC3: overexpression, systematic mutation set, a-like faker (ALF) assay, dosage chromosome instability (dCIN) involving chromosome loss, rearrangement and/or gene conversion PMID:27551064
- HIR3: null, heterozygous diploid, >2-fold increase in the rate of chromosome loss, indicative of chromosome instability (CIN) PMID:18245329
- AAD14: null, heterozygous diploid, systematic mutation set, diploid bimater (BiM) assay, haploinsufficiency results in chromosome instability (CIN); scored >= 2 standard deviations above th PMID:23825022
- CIT1: overexpression, classical genetics, >1.5 fold increase in mini-chromosome loss relative to wt, using a single-cell quantitative chromoso PMID:25823586; null, heterozygous diploid, increase in mini-chromosome loss relative to wt, using a single-cell quantitative chromosome transmi PMID:25823586
- TAZ1: null, heterozygous diploid, systematic mutation set, diploid bimater (BiM) assay, haploinsufficiency results in chromosome instability (CIN); scored >= 2 standard deviations above th PMID:23825022; null, heterozygous diploid, systematic mutation set, >1.5 fold increase in mini-chromosome loss relative to wt, using a single-cell quantitative chromoso PMID:25823586
- FAA4: null, heterozygous diploid, systematic mutation set, >1.5 fold increase in mini-chromosome loss relative to wt, using a single-cell quantitative chromoso PMID:25823586
- UBP12: overexpression, systematic mutation set, a-like faker (ALF) assay, dosage chromosome instability (dCIN) involving chromosome loss, rearrangement and/or gene conversion PMID:27551064
- SLD2 (Sld2p): null, heterozygous diploid, systematic mutation set, diploid bimater (BiM) assay, haploinsufficiency results in chromosome instability (CIN); scored >= 2 standard deviations above th PMID:23825022; overexpression, systematic mutation set, a-like faker (ALF) assay, dosage chromosome instability (dCIN) involving chromosome loss, rearrangement and/or gene conversion PMID:27551064; overexpression, systematic mutation set, chromosome transmission fidelity (CTF) assay, dosage chromosome instability (dCIN) involving chromosome loss PMID:27551064
- KNH1: null, heterozygous diploid, systematic mutation set, diploid bimater (BiM) assay, haploinsufficiency results in chromosome instability (CIN); scored >= 2 standard deviations above th PMID:23825022
- CLD1: null, heterozygous diploid, systematic mutation set, diploid bimater (BiM) assay, haploinsufficiency results in chromosome instability (CIN); scored >= 2 standard deviations above th PMID:23825022
- PSD2: null, heterozygous diploid, systematic mutation set, >1.5 fold increase in mini-chromosome loss relative to wt, using a single-cell quantitative chromoso PMID:25823586
- TEA1: null, heterozygous diploid, >2-fold increase in the rate of chromosome loss, indicative of chromosome instability (CIN) PMID:18245329
- ARK1: null, heterozygous diploid, systematic mutation set, diploid bimater (BiM) assay, haploinsufficiency results in chromosome instability (CIN); scored >= 2 standard deviations above th PMID:23825022
- APD1: null, heterozygous diploid, systematic mutation set, diploid bimater (BiM) assay, haploinsufficiency results in chromosome instability (CIN); scored >= 2 standard deviations above th PMID:23825022; null, heterozygous diploid, systematic mutation set, >1.5 fold increase in mini-chromosome loss relative to wt, using a single-cell quantitative chromoso PMID:25823586
- RPS18A: null, heterozygous diploid, systematic mutation set, diploid bimater (BiM) assay, haploinsufficiency results in chromosome instability (CIN); scored >= 2 standard deviations above th PMID:23825022; null, heterozygous diploid, systematic mutation set, >1.5 fold increase in mini-chromosome loss relative to wt, using a single-cell quantitative chromoso PMID:25823586
- CST6 (Cst6p): overexpression, systematic mutation set, a-like faker (ALF) assay, dosage chromosome instability (dCIN) involving chromosome loss, rearrangement and/or gene conversion PMID:27551064; overexpression, systematic mutation set, chromosome transmission fidelity (CTF) assay, dosage chromosome instability (dCIN) involving chromosome loss PMID:27551064
- CCT5: null, heterozygous diploid, systematic mutation set, diploid bimater (BiM) assay, haploinsufficiency results in chromosome instability (CIN); scored >= 2 standard deviations above th PMID:23825022
- RCI37: overexpression, systematic mutation set, chromosome transmission fidelity (CTF) assay, dosage chromosome instability (dCIN) involving chromosome loss PMID:27551064
- FLC2: null, heterozygous diploid, systematic mutation set, >1.5 fold increase in mini-chromosome loss relative to wt, using a single-cell quantitative chromoso PMID:25823586
- PIF1: reduction of function, classical genetics, inactivation of the nuclear function with pif1-m2 results in a 237-fold increase in the rate of gros PMID:11429610; overexpression, systematic mutation set, a-like faker (ALF) assay, dosage chromosome instability (dCIN) involving chromosome loss, rearrangement and/or gene conversion PMID:27551064; overexpression, systematic mutation set, chromosome transmission fidelity (CTF) assay, dosage chromosome instability (dCIN) involving chromosome loss PMID:27551064; 4 more
- MCM4: conditional, homozygous diploid, reduced temperature (15°C) PMID:2044962
- SLI15: overexpression, systematic mutation set, a-like faker (ALF) assay, dosage chromosome instability (dCIN) involving chromosome loss, rearrangement and/or gene conversion PMID:27551064; overexpression, systematic mutation set, chromosome transmission fidelity (CTF) assay, dosage chromosome instability (dCIN) involving chromosome loss PMID:27551064
- ALG5: overexpression, systematic mutation set, a-like faker (ALF) assay, dosage chromosome instability (dCIN) involving chromosome loss, rearrangement and/or gene conversion PMID:27551064
- MKS1: overexpression, systematic mutation set, chromosome transmission fidelity (CTF) assay, dosage chromosome instability (dCIN) involving chromosome loss PMID:27551064
- DIG1: null, heterozygous diploid, systematic mutation set, >1.5 fold increase in mini-chromosome loss relative to wt, using a single-cell quantitative chromoso PMID:25823586
- ERP1: overexpression, systematic mutation set, a-like faker (ALF) assay, dosage chromosome instability (dCIN) involving chromosome loss, rearrangement and/or gene conversion PMID:27551064
- CDH1 (Cdh1p): null, classical genetics, 18-fold increase in chromosome instability (CIN) relative to wt using a single-cell quantitative chr PMID:36350688
- GAL83: null, heterozygous diploid, systematic mutation set, diploid bimater (BiM) assay, haploinsufficiency results in chromosome instability (CIN); scored >= 2 standard deviations above th PMID:23825022
- ARF3: overexpression, heterozygous diploid, systematic mutation set, mean frequency of loss of heterozygosity (LOH) at the CAN1 locus increased at least 2-fold; frequent PMID:30244280
- SPS2 (Sps2p): null, heterozygous diploid, systematic mutation set, diploid bimater (BiM) assay, haploinsufficiency results in chromosome instability (CIN); scored >= 2 standard deviations above th PMID:23825022; null, heterozygous diploid, systematic mutation set, >1.5 fold increase in mini-chromosome loss relative to wt, using a single-cell quantitative chromoso PMID:25823586
- GDA1: null, heterozygous diploid, >2-fold increase in the rate of chromosome loss, indicative of chromosome instability (CIN) PMID:18245329; null, heterozygous diploid, systematic mutation set, >1.5 fold increase in mini-chromosome loss relative to wt, using a single-cell quantitative chromoso PMID:25823586
- CBF2: overexpression, systematic mutation set, a-like faker (ALF) assay, dosage chromosome instability (dCIN) involving chromosome loss, rearrangement and/or gene conversion PMID:27551064; overexpression, systematic mutation set, chromosome transmission fidelity (CTF) assay, dosage chromosome instability (dCIN) involving chromosome loss PMID:27551064
- DIA4: overexpression, systematic mutation set, a-like faker (ALF) assay, dosage chromosome instability (dCIN) involving chromosome loss, rearrangement and/or gene conversion PMID:27551064
- GUD1: null, heterozygous diploid, systematic mutation set, diploid bimater (BiM) assay, haploinsufficiency results in chromosome instability (CIN); scored >= 2 standard deviations above th PMID:23825022
- DSC3: null, heterozygous diploid, systematic mutation set, diploid bimater (BiM) assay, haploinsufficiency results in chromosome instability (CIN); scored >= 2 standard deviations above th PMID:23825022; null, heterozygous diploid, systematic mutation set, >1.5 fold increase in mini-chromosome loss relative to wt, using a single-cell quantitative chromoso PMID:25823586
- OSH3: overexpression, heterozygous diploid, systematic mutation set, mean frequency of loss of heterozygosity (LOH) at the CAN1 locus increased at least 2-fold; frequent PMID:30244280
- SRP14: null, heterozygous diploid, systematic mutation set, diploid bimater (BiM) assay, haploinsufficiency results in chromosome instability (CIN); scored >= 2 standard deviations above th PMID:23825022
- VPS21: null, heterozygous diploid, systematic mutation set, diploid bimater (BiM) assay, haploinsufficiency results in chromosome instability (CIN); scored >= 2 standard deviations above th PMID:23825022
- DOT5: null, heterozygous diploid, systematic mutation set, diploid bimater (BiM) assay, haploinsufficiency results in chromosome instability (CIN); scored >= 2 standard deviations above th PMID:23825022; null, heterozygous diploid, systematic mutation set, >1.5 fold increase in mini-chromosome loss relative to wt, using a single-cell quantitative chromoso PMID:25823586
- VPS15 (ubiquitin-binding serine/threonine protein kinase VPS15): null, heterozygous diploid, systematic mutation set, diploid bimater (BiM) assay, haploinsufficiency results in chromosome instability (CIN); scored >= 2 standard deviations above th PMID:23825022
- SDT1: null, heterozygous diploid, systematic mutation set, diploid bimater (BiM) assay, haploinsufficiency results in chromosome instability (CIN); scored >= 2 standard deviations above th PMID:23825022; null, heterozygous diploid, systematic mutation set, >1.5 fold increase in mini-chromosome loss relative to wt, using a single-cell quantitative chromoso PMID:25823586
- RPL28: null, heterozygous diploid, systematic mutation set, diploid bimater (BiM) assay, haploinsufficiency results in chromosome instability (CIN); scored >= 2 standard deviations above th PMID:23825022
- IME2: null, heterozygous diploid, >2-fold increase in the rate of chromosome loss, indicative of chromosome instability (CIN) PMID:18245329; null, heterozygous diploid, systematic mutation set, >1.5 fold increase in mini-chromosome loss relative to wt, using a single-cell quantitative chromoso PMID:25823586
- STN1 (Stn1p): reduction of function, classical genetics, small, 15 fold increase in the rate of gross chromosomal rearrangement (GCR), indicative of genome i PMID:11429610
- RAD54 (DNA-dependent ATPase RAD54): overexpression, systematic mutation set, a-like faker (ALF) assay, dosage chromosome instability (dCIN) involving chromosome loss, rearrangement and/or gene conversion PMID:27551064; overexpression, systematic mutation set, chromosome transmission fidelity (CTF) assay, dosage chromosome instability (dCIN) involving chromosome loss PMID:27551064
- YDR239C: null, heterozygous diploid, systematic mutation set, >1.5 fold increase in mini-chromosome loss relative to wt, using a single-cell quantitative chromoso PMID:25823586
- RHO3: null, heterozygous diploid, systematic mutation set, diploid bimater (BiM) assay, haploinsufficiency results in chromosome instability (CIN); scored >= 2 standard deviations above th PMID:23825022; overexpression, systematic mutation set, a-like faker (ALF) assay, dosage chromosome instability (dCIN) involving chromosome loss, rearrangement and/or gene conversion PMID:27551064
- NOC3: conditional, classical genetics, semi-permissive temperature (32°C) PMID:12110182
- RNH201: overexpression, systematic mutation set, a-like faker (ALF) assay, dosage chromosome instability (dCIN) involving chromosome loss, rearrangement and/or gene conversion PMID:27551064; overexpression, systematic mutation set, chromosome transmission fidelity (CTF) assay, dosage chromosome instability (dCIN) involving chromosome loss PMID:27551064
- CBF1: null, classical genetics, increase in chromosome instability (CIN) relative to wt using a single-cell quantitative chromosome  PMID:36350688
- RLP7 (Rlp7p): null, heterozygous diploid, systematic mutation set, diploid bimater (BiM) assay, haploinsufficiency results in chromosome instability (CIN); scored >= 2 standard deviations above th PMID:23825022
- MSN1: overexpression, systematic mutation set, a-like faker (ALF) assay, dosage chromosome instability (dCIN) involving chromosome loss, rearrangement and/or gene conversion PMID:27551064; overexpression, heterozygous diploid, systematic mutation set, mean frequency of loss of heterozygosity (LOH) at the CAN1 locus increased at least 2-fold; frequent PMID:30244280
- CAL4: null, heterozygous diploid, systematic mutation set, diploid bimater (BiM) assay, haploinsufficiency results in chromosome instability (CIN); scored >= 2 standard deviations above th PMID:23825022
- SPE1: null, heterozygous diploid, >2-fold increase in the rate of chromosome loss, indicative of chromosome instability (CIN) PMID:18245329
- PHO81: null, heterozygous diploid, systematic mutation set, diploid bimater (BiM) assay, haploinsufficiency results in chromosome instability (CIN); scored >= 2 standard deviations above th PMID:23825022
- SEM1: null, classical genetics, increase in chromosome instability (CIN) relative to wt using a single-cell quantitative chromosome  PMID:36350688
- PRP31: null, heterozygous diploid, systematic mutation set, diploid bimater (BiM) assay, haploinsufficiency results in chromosome instability (CIN); scored >= 2 standard deviations above th PMID:23825022
- CAT8: overexpression, systematic mutation set, a-like faker (ALF) assay, dosage chromosome instability (dCIN) involving chromosome loss, rearrangement and/or gene conversion PMID:27551064; overexpression, systematic mutation set, chromosome transmission fidelity (CTF) assay, dosage chromosome instability (dCIN) involving chromosome loss PMID:27551064
- YCS4: conditional, large-scale survey, permissive temperature (23°C), elevated rates of gross chromosomal rearrangements observed using a YAC assay PMID:12865298
- TMN3: null, heterozygous diploid, systematic mutation set, diploid bimater (BiM) assay, haploinsufficiency results in chromosome instability (CIN); scored >= 2 standard deviations above th PMID:23825022; null, heterozygous diploid, systematic mutation set, >1.5 fold increase in mini-chromosome loss relative to wt, using a single-cell quantitative chromoso PMID:25823586
- CTF19: null, heterozygous diploid, 32-fold increase in the rate of chromosome loss, indicative of chromosome instability (CIN) strain b PMID:18245329; null, homozygous diploid, ~2300-fold increase in the rate of chromosome loss, indicative of chromosome instability (CIN) PMID:18245329
- RPL3: overexpression, systematic mutation set, a-like faker (ALF) assay, dosage chromosome instability (dCIN) involving chromosome loss, rearrangement and/or gene conversion PMID:27551064
- PET494: null, heterozygous diploid, systematic mutation set, diploid bimater (BiM) assay, haploinsufficiency results in chromosome instability (CIN); scored >= 2 standard deviations above th PMID:23825022
- DAD3: null, heterozygous diploid, systematic mutation set, diploid bimater (BiM) assay, haploinsufficiency results in chromosome instability (CIN); scored >= 2 standard deviations above th PMID:23825022
- RAD23: null, classical genetics, 3-fold increase in chromosome instability (CIN) relative to wt using a single-cell quantitative chro PMID:36350688
- FUN30: null, classical genetics, increased rates of loss of a circular minichromosome, indicating that FUN30 is required for chromoso PMID:23028372; overexpression, systematic mutation set, a-like faker (ALF) assay, dosage chromosome instability (dCIN) involving chromosome loss, rearrangement and/or gene conversion PMID:27551064
- HEH2: overexpression, systematic mutation set, a-like faker (ALF) assay, dosage chromosome instability (dCIN) involving chromosome loss, rearrangement and/or gene conversion PMID:27551064; overexpression, systematic mutation set, chromosome transmission fidelity (CTF) assay, dosage chromosome instability (dCIN) involving chromosome loss PMID:27551064
- RPB4 (DNA-directed RNA polymerase II subunit RPB4): null, classical genetics, increase in chromosome instability (CIN) relative to wt using a single-cell quantitative chromosome  PMID:36350688
- SOL3: null, heterozygous diploid, systematic mutation set, diploid bimater (BiM) assay, haploinsufficiency results in chromosome instability (CIN); scored >= 2 standard deviations above th PMID:23825022; null, heterozygous diploid, systematic mutation set, >1.5 fold increase in mini-chromosome loss relative to wt, using a single-cell quantitative chromoso PMID:25823586
- MIN6: null, heterozygous diploid, systematic mutation set, diploid bimater (BiM) assay, haploinsufficiency results in chromosome instability (CIN); scored >= 2 standard deviations above th PMID:23825022
- HIR1: null, heterozygous diploid, systematic mutation set, diploid bimater (BiM) assay, haploinsufficiency results in chromosome instability (CIN); scored >= 2 standard deviations above th PMID:23825022; null, heterozygous diploid, systematic mutation set, >1.5 fold increase in mini-chromosome loss relative to wt, using a single-cell quantitative chromoso PMID:25823586
- YAL066W: null, heterozygous diploid, >2-fold increase in the rate of chromosome loss, indicative of chromosome instability (CIN) PMID:18245329; null, heterozygous diploid, systematic mutation set, >1.5 fold increase in mini-chromosome loss relative to wt, using a single-cell quantitative chromoso PMID:25823586
- BUD26: null, heterozygous diploid, systematic mutation set, diploid bimater (BiM) assay, haploinsufficiency results in chromosome instability (CIN); scored >= 2 standard deviations above th PMID:23825022
- SLK19: overexpression, systematic mutation set, a-like faker (ALF) assay, dosage chromosome instability (dCIN) involving chromosome loss, rearrangement and/or gene conversion PMID:27551064; overexpression, systematic mutation set, chromosome transmission fidelity (CTF) assay, dosage chromosome instability (dCIN) involving chromosome loss PMID:27551064
- SNT1: null, heterozygous diploid, systematic mutation set, >1.5 fold increase in mini-chromosome loss relative to wt, using a single-cell quantitative chromoso PMID:25823586
- YDR042C: null, heterozygous diploid, systematic mutation set, diploid bimater (BiM) assay, haploinsufficiency results in chromosome instability (CIN); scored >= 2 standard deviations above th PMID:23825022
- LEU3: null, heterozygous diploid, >2-fold increase in the rate of chromosome loss, indicative of chromosome instability (CIN) PMID:18245329; null, heterozygous diploid, systematic mutation set, >1.5 fold increase in mini-chromosome loss relative to wt, using a single-cell quantitative chromoso PMID:25823586
- TSR1: null, heterozygous diploid, systematic mutation set, diploid bimater (BiM) assay, haploinsufficiency results in chromosome instability (CIN); scored >= 2 standard deviations above th PMID:23825022
- FZF1: null, heterozygous diploid, systematic mutation set, >1.5 fold increase in mini-chromosome loss relative to wt, using a single-cell quantitative chromoso PMID:25823586
- SSF2: null, heterozygous diploid, systematic mutation set, diploid bimater (BiM) assay, haploinsufficiency results in chromosome instability (CIN); scored >= 2 standard deviations above th PMID:23825022
- YPT52: null, heterozygous diploid, systematic mutation set, diploid bimater (BiM) assay, haploinsufficiency results in chromosome instability (CIN); scored >= 2 standard deviations above th PMID:23825022
- YPL071C: overexpression, systematic mutation set, chromosome transmission fidelity (CTF) assay, dosage chromosome instability (dCIN) involving chromosome loss PMID:27551064
- PCL8: overexpression, heterozygous diploid, systematic mutation set, mean frequency of loss of heterozygosity (LOH) at the CAN1 locus increased at least 2-fold; frequent PMID:30244280
- PUG1: null, heterozygous diploid, systematic mutation set, diploid bimater (BiM) assay, haploinsufficiency results in chromosome instability (CIN); scored >= 2 standard deviations above th PMID:23825022; null, heterozygous diploid, systematic mutation set, >1.5 fold increase in mini-chromosome loss relative to wt, using a single-cell quantitative chromoso PMID:25823586
- HHT1 (histone H3): null, classical genetics, 2-fold increase in chromosome instability (CIN) relative to wt using a single-cell quantitative chro PMID:36350688
- GUT2 (glycerol-3-phosphate dehydrogenase): overexpression, systematic mutation set, chromosome transmission fidelity (CTF) assay, dosage chromosome instability (dCIN) involving chromosome loss PMID:27551064
- PHB2: null, heterozygous diploid, systematic mutation set, diploid bimater (BiM) assay, haploinsufficiency results in chromosome instability (CIN); scored >= 2 standard deviations above th PMID:23825022
- RAT1: null, heterozygous diploid, systematic mutation set, diploid bimater (BiM) assay, haploinsufficiency results in chromosome instability (CIN); scored >= 2 standard deviations above th PMID:23825022
- AGE1: null, heterozygous diploid, systematic mutation set, diploid bimater (BiM) assay, haploinsufficiency results in chromosome instability (CIN); scored >= 2 standard deviations above th PMID:23825022
- NAR1: null, heterozygous diploid, systematic mutation set, diploid bimater (BiM) assay, haploinsufficiency results in chromosome instability (CIN); scored >= 2 standard deviations above th PMID:23825022
- CDC13: overexpression, systematic mutation set, a-like faker (ALF) assay, dosage chromosome instability (dCIN) involving chromosome loss, rearrangement and/or gene conversion PMID:27551064; overexpression, systematic mutation set, chromosome transmission fidelity (CTF) assay, dosage chromosome instability (dCIN) involving chromosome loss PMID:27551064; conditional, classical genetics, elevated temperature (37°C) | hydroxyurea block release (0.2, 103-fold increase in chromosome instability vs 18-fold without presynchrony, using a chromosome inst PMID:32287268; 1 more
- DAP2: null, heterozygous diploid, systematic mutation set, diploid bimater (BiM) assay, haploinsufficiency results in chromosome instability (CIN); scored >= 2 standard deviations above th PMID:23825022
- SSY1: null, heterozygous diploid, systematic mutation set, diploid bimater (BiM) assay, haploinsufficiency results in chromosome instability (CIN); scored >= 2 standard deviations above th PMID:23825022
- CCT2: null, heterozygous diploid, systematic mutation set, diploid bimater (BiM) assay, haploinsufficiency results in chromosome instability (CIN); scored >= 2 standard deviations above th PMID:23825022
